Learning Disabilities
Homo sapiens, Comparative Toxicogenomics Database

Identifier: MESH:D007859

Marker or mechanism genes (27):
- PNOC (prepronociceptin): PMID 10401555
- PRKN (parkin RBR E3 ubiquitin protein ligase): PMID 12915482
- KL (klotho): PMID 25309793
- ACHE (acetylcholinesterase (Yt blood group)): PMID 18533140
- HTR7 (5-hydroxytryptamine receptor 7): PMID 21859099
- SYP (synaptophysin): PMID 21295146
- BCL2 (BCL2 apoptosis regulator): PMID 17967740
- APOD (apolipoprotein D): PMID 18419796
- IL1B (interleukin 1 beta): PMID 21290410
- MT1: PMID 16216453
- TLR4 (toll like receptor 4): PMID 29107071
- HMOX1 (heme oxygenase 1): PMID 11718997
- NF1 (neurofibromin 1): PMID 21949590
- MECP2 (methyl-CpG binding protein 2): PMID 19921286
- SLC17A6 (solute carrier family 17 member 6): PMID 21295146
- APP (amyloid beta precursor protein): PMID 16474004, 18533140, 20816828, 22484447, 25213453
- HTR1A (5-hydroxytryptamine receptor 1A): PMID 12591222
- MICU1 (mitochondrial calcium uptake 1): PMID 24336167
- MAPT (microtubule associated protein tau): PMID 24556215
- PDE1B (phosphodiesterase 1B): PMID 12077213
- PSEN1 (presenilin 1): PMID 25213453
- TH (tyrosine hydroxylase): PMID 10984662, 9822156
- GRIA1 (glutamate ionotropic receptor AMPA type subunit 1): PMID 16495937
- SLC17A7 (solute carrier family 17 member 7): PMID 21295146
- CAMKMT (calmodulin-lysine N-methyltransferase): PMID 26247364
- POR (cytochrome p450 oxidoreductase): PMID 21987461
- MT2A (metallothionein 2A): PMID 16216453

Therapeutic target genes (6):
- IGF1 (insulin like growth factor 1): PMID 34632857
- IL1RN (interleukin 1 receptor antagonist): PMID 25665855
- MIR124A-3: PMID 28867212
- SIGMAR1 (sigma receptor chaperone 1): PMID 15451042
- TRH (thyrotropin releasing hormone): PMID 8405091
- VEGFA (vascular endothelial growth factor A): PMID 20801723
